Organism: Homo sapiens
Source: Harmonizome
Gene-disease associations sourced from curated repositories, GWAS catalogues, animal models and the scientific literature

## Irradiation Cystitis
Genes: HGF, RXFP1

## Experimental Organism Benign Keratoacanthoma
Genes: MMP13

## Coombs Positive Hemolytic Anemia
Genes: CASP10, FAS, FASLG, PRKCD, RASGRP1, TNFRSF4

## Trichothiodystrophy, Nonphotosensitive 1
Genes: MPLKIP

## Congenital Analbuminemia
Genes: ALB

## Alveolar Ridge Abnormality
Genes: EVC, EVC2

## Ebv-Related Lymphoma
Genes: IL2RG, PIK3CA, PIK3CB, PIK3CD, PIK3CG

## Renal Vasculitis
Genes: CCL2, CD163, CIC, HLA-DRB1, MPO

## Supernumerary Maxillary Incisor
The presence of a supernumerary, i.e., extra, maxillary incisor, either the primary maxillary incisor or the permanent maxillary incisor. (Human Phenotype Ontology, HP_0006332)
Genes: IRF6, MSX1, NECTIN1, NHS, TP63

## Pancreatic Islet Cell Tumors
Genes: MEN1, SMAD4, TSC2, VHL

## Male Infertility With Large-Headed, Multiflagellar, Polyploid Spermatozoa
Genes: AURKC

## Fetal Adenocarcinoma
Genes: DICER1, TP53

## Rela Fusion-Positive Ependymoma
Genes: ZFTA, GORASP1, L1CAM, RELA, SYT1, WNK1

## Persistent Depressive Disorder
Genes: NR3C1

## Pure Menstrual Migraine
Genes: CALCA

## Townes Syndrome
Genes: DACT1, EYA1, SALL1, TBX5

## Progressive Chorea
Genes: GNAO1, NKX2-1, PNKP

## Eccrine Nevus
Genes: GJB2

## Chronic Myelocytic Leukemeia
Genes: BCL6

## Lymph Node Necrotic
Genes: SMUG1

## Dmd-Associated Dilated Cardiomyopathy
Genes: BEST1, DMD, TAFAZZIN

## Simple Myopia
Genes: IGF1

## Choroidal Effusion
Genes: IRF1

## Glomerulocystic Kidney Disease With Hyperuricemia And Isosthenuria
Genes: UMOD

## Tinea Profunda (Disorder)
Genes: CARD9

## Craniotubular Hyperostosis
Genes: LRP5, SOST, WNT4, WNT5B

## Abnormality Of The Palpebral Fissures
An anomaly of the space between the medial and lateral canthi of the two open eyelids. (Human Phenotype Ontology, HP_0008050)
Genes: MAP2K1, STAG2

## Stress Related Disorder
Genes: PDE4B

## Sarcoma Of Skin
Genes: PDGFB

## Metastatic Small Cell Carcinoma
Genes: ERG, NCAM1


Collection: DisGeNET Gene-Disease Associations
